microRNA set: chr19 58386770 58393446
Species: Homo sapiens
Database: miEAA, miRBase Cluster precursor

microRNAs (2):
hsa-mir-10394, hsa-mir-4754
